SCFD1 (Homo sapiens): relations recorded in MSigDB transcription factor motif sets

SCFD1 has its expression controlled by ELK1; MYOD1; REPIN1; UBP1.